Organism: Homo sapiens
Source: DisGeNET, all sources
Class: Disease or Syndrome

Score 0.3 or more (1):
- SDHAF1 (succinate dehydrogenase complex assembly factor 1)

Score 0.1 to 0.3 (22):
BDNF, MAPT, AVP, IGF1, EPO, GSK3B, SST, APOE, CDK5, EIF4E, FGFR1, FLT1, MTOR, GPX1, MMP2, RPS6, TP53, SYK, MTHFR, NOTCH3, RASGRF2, CNTNAP2

Score below 0.1, mostly text-mined (189):
CASP3, ACE, VEGFA, CSF2, PON1, TNF, BCL2, IL6, LAMC2, PSEN1, ESR1, GABPA, IL1B, LPA, MMP9, NFE2L2, ACHE, ADM, AGT, BCHE, CETP, CHI3L1, CRP, CST3, EDN1,
ESR2, HSPA4, IL1A, NUBP1, SERPINE1, PIK3CA, PIK3CB, PIK3CD, PIK3CG, SYP, TGFB1, TP63, TNFSF14, ADIPOQ, GSTO1, COASY, PHLDB2, NAT2, SERPINA3, ACTB, ADORA2A, ADRB1, AGER, AGTR1, ANK1,
APOB, APOC3, APP, ARSA, ATF3, C5AR1, CASP1, CAV1, CBS, CFL2, CHAT, CHIT1, CHRNA7, CLU, COX8A, CLDN7, CREB1, CRK, MAPK14, DLG4, EGF, EPHA4, F11, FOXO1, FN1,
FYN, GAP43, GC, GCG, GDNF, GFAP, GFRA1, GPI, GPT, GRN, GRIN1, GRP, HFE, HGF, HES1, HSPA1A, HSPA1B, HTR6, IAPP, ICAM1, IL4, IL10, IL18, JAK2, KDR,
KRT6A, LCN2, MECP2, MAP3K5, NMB, NOS3, NOTCH1, NTRK2, OXTR, PDE9A, PLA2G2A, PLG, PLEK, PON2, PPARG, MAPK1, PRNP, MASP1, KLK6, PTCH1, PTH, PTGS2, PTPN1, REN, RFC1,
RPS6KA3, CCL2, SLC6A4, SLC19A1, SNAP25, SNCA, SOD1, SPP1, SREBF2, STAT5A, STAT5B, SYN1, ADAM17, TIMP4, TXN, TXNRD1, VDR, VWF, AIMP2, GATD3, SUCLA2, WASF1, CLDN1, RGN, KL,
GRAP2, KLK4, WASF2, SIGMAR1, AHSA1, TXNIP, NES, WASF3, RPGRIP1L, SYNM, CD2AP, RNF19A, ADGRA2, POLDIP2, NOX1, SAR1B, ANGPT4, RETREG1, CRLS1, TNFRSF19, RPGRIP1, HAMP, TRPV4, MOAP1, SPAG16,
RIN3, MCHR2, CHRFAM7A, FOXP2, PTCRA, MCIDAS, MIR126, MIR134, MIR146A, MIR210, MIR222, OCLN, TREM2, GATD3B

Disease: Dementia, Vascular
UMLS: C0011269
